# Cdc73/Paf1 complex

Organism: Homo sapiens
Source: Gene Ontology annotations
Aspect: cellular component
Evidence codes: IBA biological aspect of ancestor; IDA direct assay; IEA electronic annotation; IPI physical interaction

A multiprotein complex that associates with RNA polymerase II and general RNA polymerase II transcription factor complexes and may be involved in both transcriptional initiation and elongation. In Saccharomyces the complex contains Paf1p, Cdc73p, Ctr9p, Rtf1p, and Leo1p.

Genes annotated directly (7):
- CDC73 (cell division cycle 73): part of, IDA PMID:16307923; IDA PMID:18987311; IDA PMID:20178742; IPI PMID:20178742; 2 more
- CTR9 (CTR9 component of Paf1/RNA polymerase II complex): colocalizes with, IEA | part of, IDA PMID:16307923; IDA PMID:20178742; IPI PMID:20178742; IBA
- LEO1 (LEO1 component of Paf1/RNA polymerase II complex): part of, IDA PMID:16307923; IDA PMID:18987311; IDA PMID:20178742; IPI PMID:20178742; 2 more
- PAF1 (PAF1 component of Paf1/RNA polymerase II complex): part of, IDA PMID:16307923; IDA PMID:20178742; IPI PMID:20178742; IEA; 1 more
- PEX2 (peroxisomal biogenesis factor 2): part of, IDA PMID:18987311; IBA
- RTF1 (RTF1 homolog, Paf1/RNA polymerase II complex component): part of, IDA PMID:20178742; IPI PMID:20178742; IEA
- SKIC8 (SKI8 subunit of superkiller complex): part of, IDA PMID:20178742; IPI PMID:20178742; IBA; IEA

Identifier: GO:0016593
Synonyms: Paf1 complex; Paf1p complex
Parent terms: is a transcription elongation factor complex; part of RNA polymerase II, holoenzyme
